proton binding
Homo sapiens, Gene Ontology annotations

Binding to proton.

Identifier: GO:1901691
Synonyms: hydrogen ion binding
Parent terms: is a cation binding
Aspect: molecular function
Evidence codes: ISS sequence or structural similarity; NAS non-traceable author statement

Complexes and other annotated entities (11):
- Sodium:potassium-exchanging ATPase complex, FXYD4 variant: enables, NAS PMID:24688018
- Sodium:potassium-exchanging ATPase complex, FXYD7 variant: enables, NAS PMID:24688018
- NMDA receptor complex, GluN1-GluN2C: enables, NAS PMID:36309015
- Sodium:potassium-exchanging ATPase complex, FXYD3 variant: enables, NAS PMID:24688018
- Sodium:potassium-exchanging ATPase complex, FXYD1 variant: enables, NAS PMID:24688018
- NMDA receptor complex, GluN1-GluN2A-GluN2B: enables, ISS
- Sodium:potassium-exchanging ATPase complex, FXYD6 variant: enables, NAS PMID:24688018
- Sodium:potassium-exchanging ATPase complex, FXYD2 variant: enables, NAS PMID:24688018
- Sodium:potassium-exchanging ATPase complex, FXYD5 variant: enables, NAS PMID:24688018
- NMDA receptor complex, GluN1-GluN2B: enables, NAS PMID:34321660
- NMDA receptor complex, GluN1-GluN2D: enables, NAS PMID:15003177
